# ZNF124 (zinc finger protein 124)

Organism: Homo sapiens
Source: ChEA3 tissue library, endocrine glands
Content: genes co-expressed with the factor in samples of this tissue

Co-expressed genes (300):
DYNAP RP11-188C12.2 ZNF37A RLIMP1 SNRPCP4 ACTG1P10 TET1 PCDHA4 TAS2R31 NTAN1P2 ATP5PDP4 B4GALNT2 ZNF451 RP11-82O19.2 COX7CP1 DELEC1 PTH2R RPSAP51 CHD9 ZNF407 RP11-467H10.1 AP000705.8 RP11-139K1.2 POFUT3 RP11-415D17.1
RPL7P49 ZNF12 HSPE1P27 RP11-40B20.1 RP3-497J21.1 MROH9 BANF1P4 PTCD3 PHB1P7 BRWD1 ZRSR2P1 PACRGL RP5-1009N12.1 RPL7L1P9 RP1-121G13.3 RP11-439E19.6 ZCCHC8 UBE2V2P2 RARS1P1 HTN1 ATXN3 CIR1P2 CTD-3018O17.6 ADGRE4P PPAT
SPIC CD200R1L MTND5P15 RP11-3J10.7 SYF2P2 RP11-814E24.3 RP1-76C18.1 RP11-1319K7.1 RP11-195E2.2 ODF2L AC006028.11 LCLAT1 RPL35P6 LILRA2 CTD-2313J17.3 FRK OFCC1 ZNF200 RBMXL2 CYP2A6 CTD-2370N5.3 TAS2R30 TAS2R46 RP11-136I14.3 ZNF479
RP11-1195F20.7 MTND6P7 MTND1P11 CH17-64J14.4 WBP1LP7 GLULP3 RP11-501C14.7 PHB1P19 KRT18P26 SEPTIN7P5 SIGLEC29P PRELID3BP3 CCSAP LGALS9B VN1R71P FGL1 RP11-392A14.9 CH17-13I23.1 CXCR2P1 KRTAP4-11 RP4-717M23.2 MARK3P1 AC069154.4 RPL31P12 RP11-458I7.1
CFAP69 AC015688.3 PIP5K1P2 CD200R1 MIA-RAB4B OR10AE1P DUTP8 WDR45BP1 CCDC169 AP002962.1 PPATP1 HMGB3P23 CYP2T1P N4BP2 AC092568.1 POU3F2 RP11-466C23.5 TTF1 KLRD1 ITSN1 TKTL1 VPS8 IFNW1 RPL21P44 ZNF264
N4BP2L2 RP11-545M17.3 SIGLEC14 ZDHHC11 ZNF280D STARD9 ATP6V1G1P7 MARCHF1 SMG1P5 KIAA1328 CTD-2311A18.1 DCLRE1CP1 RP11-134E15.1 SMG1P3 RP11-802O23.4 MTRFR RP11-410L14.1 P2RY10BP SPDYE16 ANKRD36C GPBAR1 RHOXF1 GABRA6 OR2AF1P HMOX1
SMG1P1 LTN1 SNX19P1 TMIGD3 RP11-534I8.1 SUPT20HL2 HNRNPA1P31 RP4-595K12.2 ASTN2 AL031601.4 CTD-2139B15.1 CARD6 CEP295 SMG1P4 GAB3 AC005017.2 MTCO1P17 RP11-274B18.3 POTEC LINC02898 NOPCHAP1 CDH12P2 RP11-364P2.2 MIPOL1 MYLK3
GSTP1P1 RABGAP1L RP11-106D4.3 RP11-139E19.2 NPM1P17 TASL OR2T2 SIGLEC12 RNFT1P3 RP11-444J21.2 UBE2Q2P6 RAB40AL CCDC122 ODF1 RP11-382A20.1 AKR1B15 HPGDS TMEM14DP GLRA2 HNMT IRF8 PP2D1 ADAMTSL3 RPAP2 ACTG1P3
ABCA11P VNN1 VIM2P GAGE12E TPRXL EIF4A1P11 CT45A10 ANKRD36B NBPF14 OPHN1 ATXN7 NRBF2P3 APBB1IP SFT2D2 RP11-749H20.3 NCK1 CDKAL1 RPL36AP10 PGAP1 CT45A7 RUBCNL RPSAP60 IFI44L PGM5P2 SIGLEC9
STAG3 PROZ ZBTB1 RPL35AP3 WDR20 RP11-507K13.4 MAB21L3 TRPS1 TPM3P7 BIRC6 CRYBB1 LRRTM4 SLC15A5 ARHGAP25 SHPRH CMKLR1 RP11-1134I14.2 RP11-274B21.1 MDN1 CTD-2537I9.19 FOLR2 DNAJA1P4 LIPT1P1 TRIM58 SMARCE1P2
TTC21A FBXO15 RPSAP2 ZNF471 ERVW-1 NUDT16L2P DOK2 RANP8 FAM228B TBX19 RP3-419C19.2 RP11-166J5.1 RP11-642D6.1 OR10AA1P RP11-157J24.1 VDAC1P10 PALD1 HAUS1P3 HK3 KLKP1 SHC4 ZNF460 AC008072.1 RP11-312A15.3 KRT8P41
SRD5A3P1 RP11-566K19.9 ZNF655 SMG1P6 RP11-1217F2.22 HOXA1 RAB11FIP1P1 TNRC6B FGF13 CPNE8 GIMAP1 AP4E1 CDCA4P2 RP11-215D10.1 C22orf42 ZKSCAN8 INTU OR4A14P UGT2B15 RP11-1081L13.3 RPL7P16 FCGR3A DOCK4 EPC2 OR52S1P
